Disease: hereditary spastic paraplegia 75
Species: Rattus norvegicus
Database: Alliance of Genome Resources disease annotations
Description: A hereditary spastic paraplegia that has material basis in mutation in the MAG gene on chromosome 19q13.
Identifier: DOID:0110820
Synonyms: autosomal recessive spastic paraplegia 75; autosomal recessive spastic paraplegia type 75; SPG75
Parent terms: is a autosomal recessive disease; is a cognitive disorder; is a hereditary spastic paraplegia
Evidence codes: IEA electronic annotation

Associated genes (1):
- Mag (myelin-associated glycoprotein): implicated via orthology, IEA based on MAG (Hsa)
